DRGX (dorsal root ganglia homeobox)
Homo sapiens, ChEA3 tissue library, liver

Content: genes co-expressed with the factor in samples of this tissue

Co-expressed genes (300):
FOLR1, CTC-295J13.3, AC016717.1, PASD1, NYAP2, OR51B4, KCNJ18, SPMAP2, OR2Z1, SPINK13, FOXN1, WNT10B, HMX3, HNRNPA1P38, BEGAIN, SPINK5, CCN5, RNF182, TMEM178B, NKD2, OR51B3P, TEX36, AHRR, RP1-258N20.3, KIF26A,
TBC1D28, CD55, HORMAD1, HOXC11, TRIP13, EEF1A2, MAGEB6B, RP11-373E16.1, SPDL1, RP11-622C24.1, SBK3, SLC16A6, TBX1, ART1, CCDC92B, FTSJ1, OR51B8P, RP11-88I21.1, CRTC3, ANLN, RP6-24A23.6, EIF1P4, CLPTM1L, NUP160, IRS4,
OR51B2, OR51B5, ZNF860, CALHM3, SEL1L2, OR51C1, GLP2R, HOXC13, EGFR, KLHL35, DCAF8L1, ALPI, PAGE1, AC138647.1, PDHA2, HOXA13, WHRN, IQGAP1, CTD-2228K2.2, CCT5, MFSD12, FAM81A, KRTAP9-12P, NPM1P9, RP11-495P10.9,
RP11-451F20.1, SH3GL2, FOXL2, FMO8P, RP11-32D4.1, ICE1, FOXE1, ZNF112, CTD-2144E22.11, SMC1A, ARL14EPL, KRT80, RP13-150K15.1, KIAA1549, SLITRK1, EIF2S3, MYO1E, RARRES2P7, SET, RP4-659I19.1, RP11-305F5.2, FMO9P, PTDSS2, MUC12, PCNAP4,
OR51M1, CTD-2287O16.3, NLRP4, PPEF1, HUWE1, TSPY22P, IGFL1P1, HOXC10, MN1, RP11-810P12.1, HCN2, DLX4, OR8D1, PDHA1, SCML2P1, MYO10, CIMAP1D, SAMD11, EN2, POLA1, BACE2, CHML, RPL7P3, BCOR, SP9,
ALPL, MCM2, PIWIL3, FBXL16, OLR1, CEP55, CSE1L, VCY, VCY1B, GART, SLC7A5, CEP72, LLNLR-271C9.1, CCT8, FBXO43, RP11-709P2.1, EYA4, SETSIP, HECW1, PPP1R12BP1, GIPC3, TCAM1P, NUB1, RP11-402P6.9, RPL7A,
RP11-429A20.2, RPL27AP5, HPDL, LIMA1, GNAL, CCDC166, MAGEB6, PRC1, HMG20B, OOEP, DSCC1, AC011431.1, RPL12, ALPP, CTC-360J11.4, TEAD1, IPO7, OLFML2A, PABPC1, RP11-472G23.3, RRM1, TUBB4BP1, SRIP3, LRFN4, FOXF2,
SLC6A7, PODXL2, ARTN, PALS1, VN1R5, FOXL2NB, LARP1BP1, FRG2JP, HNRNPR, RP11-570J4.2, LY6K, LHX4, GABRA3, FMO7P, AC234582.1, DNAAF5, SLCO3A1, RARRES2P10, SCARA3, MCIDAS, KCNJ12, SNRPA1, FSTL4, NPTX1, RP5-878I13.2,
C20orf141, CREG2, RFWD3, KCNK15, RP11-388K12.3, TKT, OR51AB1P, C5orf34, ZIC2, NCAPG2, PIERCE2, NLRP10, NCR3LG1, RFX5, PBK, LRP8, RAN, TSPY11P, KCNQ2, MED14, TRABD2A, RIBC2, RP11-216L13.21, RP11-451O13.1, NEK2,
QSER1, SNRNP200, PLP2, CT45A10, HNRNPA1P33, SLC41A3, POLA2, RACGAP1, PPIA, MEOX1, AF277315.19, NPM1, CCDC34, KRTAP13-2, NSUN2, CIZ1, NCAPD2, FANCD2P2, OR51V1, FBN2, RP11-311H10.7, GPSM2, RP11-382F24.1, GPR158, HOXC9,
ZWILCH, RBBP7, SMC3, SMS, NPHS1, JPH3, GAL, FZD10, NUAK1, RPS2, RPL6, ECT2, WIZP1, AC093106.4, XAGE5, APOBEC3B, COL6A4P1, ODAD2, PSMC3, RPS27P16, CHRM4, DBF4B, HNRNPU, SLF1, SAGE1,
E2F7, RP11-747I9.1, AC090505.5, RAB35, PKN3, RPL37, RP11-460N20.4, LETM1P2, GDA, RPS23P8, RFC5, SPIN1, LINC02693, RP11-736N17.9, CELSR3, NIPA1, MGAT2P2, CNGA3, RP11-157J24.1, TPX2, MMP17, NDC1, NRG4, SSRP1, RPL35
